Structure: embryonic/larval salivary gland duct
Species: Drosophila melanogaster
Database: Alliance of Genome Resources curated wild-type expression
Description: Y-shaped tube that carries the secretions from the salivary glands to the embryonic/larval mouth.
Identifier: FBbt:00001880
Synonyms: larval salivary gland duct
Parent terms: is a duct; part of embryonic/larval salivary gland
Child terms with annotated genes: embryonic/larval salivary gland common duct (35)

Genes expressed here (12):
- alpha-Cat (alpha Catenin): (third instar larval stage, immunohistochemistry) PMID:8501118
- Debcl (Death executioner Bcl-2): (third instar larval stage, northern) PMID:10684252
- dsx-c73A (doublesex cognate 73A): (embryonic stage 16, immunohistochemistry) PMID:18351665; (embryonic stage 17, RNA in situ) PMID:18351665; 4 more
- eyg (eyegone): (third instar larval stage, RNA in situ) PMID:18275947
- js (jiangshi): (third instar larval stage, in situ reporter) PMID:35595239
- l(2)gl (lethal (2) giant larvae): (embryonic stage, protein expression) PMID:12222562
- retn (retained): (embryonic stage 16, RNA in situ) PMID:8622680; (embryonic stage 15, RNA in situ) PMID:8622680
- scb (scab): (embryonic stage 16, RNA in situ) PMID:9409675
- Spp (Signal peptide peptidase): (third instar larval stage, RNA in situ) PMID:15716490
- tnc (tenectin): (embryonic stage 14, immunohistochemistry) PMID:22876194
- toe (twin of eyg): (third instar larval stage, RNA in situ) PMID:18275947
- trh (trachealess): (embryonic stage 16, RNA in situ) PMID:8557189; (embryonic stage 15, in situ reporter) PMID:8557198; 14 more

Further genes annotated to more specific terms (34):
CG14356, GlcAT-P, Osi20, Osi12, Fatp2, D, CG8303, AMPdeam, CG18549, CG6847, Swim, Gasp, WASp, serp, CG8630, CG7179, Cpr64Ad, CG6055, Mmp1, Osi9, slow, Gld, mey, CG31871, CG11200,
CG11686, Spn43Aa, slif, drm, CG43366, shg, spz5, CG16820, Jhbp2
